ocular tuberculosis
Rattus norvegicus, Alliance of Genome Resources disease annotations

A tuberculosis that is located in some eye, has material basis in Mycobacterium tuberculosis, and has symptom inflamed eyes.

Identifier: DOID:0070344
Synonyms: ocular tuberculoses
Parent terms: is a tuberculosis; is a Bacterial Eye Infections
Evidence codes: IEA electronic annotation

Associated genes (1):
- Il10 (interleukin 10): marker via orthology, IEA based on IL10 (Hsa)
